# Sarcoma

Organism: Homo sapiens
Source: Harmonizome dataset DisGeNET Gene-Disease Associations
Set type: disease
Association: gene-disease associations curated from genetic association studies
Measurement: genetic association by data aggregation from genome-wide association and other genetic association studies

A usually aggressive malignant mesenchymal cell tumor most commonly arising from muscle, fat, fibrous tissue, bone, cartilage, and blood vessels. Sarcomas occur in both children and adults. The prognosis depends largely on the degree of differentiation (grade) of the tumor. Representative subtypes are liposarcoma, leiomyosarcoma, osteosarcoma, and chondrosarcoma.. A malignant mesenchymal neoplasm arising exclusively from the soft tissues. Representative examples include soft tissue sarcoma, extraosseous Ewing sarcoma/peripheral primitive neuroectodermal tumor, and malignant hemangiopericytoma.|Neoplasms developing from some structure of the connective and subcutaneous tissue. The concept does not refer to neoplasms located in connective or soft tissue.|A cancer that affects connective tissue resulting in mesoderm proliferation.|A malignant mesenchymal neoplasm arising from muscle tissue, adipose tissue, blood vessels, fibrous tissue, or other supportive tissues excluding the bones.|Type of cancer of the bone, cartilage, fat, muscle, blood vessels, or other connective or supportive tissue. (Experimental Factor Ontology, EFO_0000691)

Genes (37):
SOX9, MYOCD, EWSR1, MGMT, CCNB3, SATB2, EML4, CD274, POU5F1, VIM, BRCA2, VEGFA, BCOR, MLH1, ZBTB7A, TP53, CSF3, TBC1D9, SMARCB1, DUX4, GLI1, CREBRF, NFATC2, ABCB1, MXD4,
CD99, PIK3CA, FOLH1, MDM2, CIC, KIT, MGA, GLI2, HMBS, DLK1, ALK, PTCH1

Link: https://www.disgenet.org/browser/0/1/0/C0855073
